Gene list: Patent ductus venosus
Species: Homo sapiens
Database: Enrichr library Rare Diseases AutoRIF Gene Lists
Set type: genes associated with a disease
Resource: https://amp.pharm.mssm.edu/geneshot/

Genes (32):
AHR, AHRR, AIP, ALB, ARG1, ARNT, ASL, ASS1, AVP, CAST, COIL, CPS1, CRB3, CYP1A1, CYP1A2, CYP1B1, CYP2E1, GALE, GALT, GAN, GLUD1, GLUL, HEBP1, HGF, NAGS,
NFE2L2, OTC, PAH, PKHD1, POLE, SRL, TACC3
